Organism: Gallus gallus
Source: Gene Ontology annotations
Aspect: biological process
Evidence codes: IEA electronic annotation

Genes annotated directly: involved in, IEA (5):
- LOC101751878 (solute carrier family 2, facilitated glucose transporter member 11-like)
- SLC2A11L1 (solute carrier family 2 member 11-like 1)
- SLC2A11L4 (solute carrier family 2 member 11-like 4)
- LOC769554 (solute carrier family 2, facilitated glucose transporter member 11-like)
- SLC2A5 (solute carrier family 2 member 5)

GO term: fructose import across plasma membrane
The directed movement of fructose substance from outside of a cell, across the plasma membrane and into the cytosol.
Identifier: GO:1990539
Synonyms: fructose uptake
Parent terms: is a fructose transmembrane transport; is a hexose import across plasma membrane
